# lanosterol synthase activity (GO:0000250)

Organism: Mus musculus
Source: miEAA, GO Annotations indirect mature

microRNAs (1):
- mmu-miR-297a-5p
